Organism: Homo sapiens
Source: Harmonizome dataset GO Molecular Function Annotations 2025
Set type: molecular function
Association: gene-molecular function associations from curated gene annotations
Measurement: association by literature curation

Genes (7):
PITPNC1, PLTP, PRELID1, PRELID2, PRELID3A, PRELID3B, TRIAP1

Set: phosphatidic acid transfer activity
Link: http://amigo.geneontology.org/amigo/term/GO:1990050
